AHCTF1P1 (Homo sapiens): relations recorded in curated interaction databases

AHCTF1P1 interacts with VIRMA (BioGRID) [PMID 29507755].